DMBA
Homo sapiens, Probes & Drugs

Targets (11):
- ATM (ATM serine/threonine kinase): biochemical pActivity 4.75
- HIF1A (hypoxia inducible factor 1 subunit alpha): biochemical pActivity 4.35
- RORC (RAR related orphan receptor C): biochemical pActivity 4.45
- CASP1 (caspase 1): biochemical pActivity 4.5
- CYP3A4 (cytochrome P450 family 3 subfamily A member 4): biochemical pActivity 4.9
- AMPC: biochemical pActivity 5.55
- CASP7 (caspase 7): biochemical pActivity 4.5
- TSHR (thyroid stimulating hormone receptor): biochemical pActivity 4.4
- HPGD (15-hydroxyprostaglandin dehydrogenase): biochemical pActivity 4.9
- RAB9A (RAB9A, member RAS oncogene family): biochemical pActivity 5.5
- HSD17B10 (hydroxysteroid 17-beta dehydrogenase 10): biochemical pActivity 4.6
